# inositol-1,3,4,5-tetrakisphosphate 5-phosphatase activity

Organism: Mus musculus
Source: Gene Ontology annotations
Aspect: molecular function
Evidence codes: EXP inferred from experiment; IEA electronic annotation; ISO sequence orthology; ISS sequence or structural similarity

Catalysis of the reaction: 1D-myo-inositol 1,3,4,5-tetrakisphosphate + H2O = 1D-myo-inositol 1,3,4-trisphosphate + phosphate.

Genes annotated directly (7):
- Inpp5k (inositol polyphosphate 5-phosphatase K): enables, ISS; IEA; ISO
- Inpp5d (inositol polyphosphate-5-phosphatase D): enables, ISS; IEA; ISO
- Synj1 (synaptojanin 1): enables, IEA
- Ocrl (OCRL, inositol polyphosphate-5-phosphatase): enables, ISS; IEA; ISO
- Synj2 (synaptojanin 2): enables, ISO; IEA
- Inpp5j (inositol polyphosphate 5-phosphatase J): enables, IEA
- Inpp5a (inositol polyphosphate-5-phosphatase A): enables, EXP PMID:26051944; ISO; IEA

Identifier: GO:0052659
Synonyms: D-myo-inositol (1,3,4,5)-polyphosphate 5-phosphatase activity; Ins(1,3,4,5)P(4) 5-phosphatase activity; Ins(1,3,4,5)P4 5-phosphatase activity
Parent terms: is a inositol-polyphosphate 5-phosphatase activity; is a inositol tetrakisphosphate phosphatase activity
